Phenotype: ectopic hippocampus pyramidal cells
Species: Mus musculus
Database: Mouse Genome Informatics, Mammalian Phenotype annotations of single-gene genotypes
Description: the hippocampus pyramidal cell body resides in places other than the pyramidal cell layer of the hippocampus
Identifier: MP:0010011
Synonyms: ectopic hippocampus pyramidal neurons
Parent terms: is a abnormal hippocampus pyramidal cell morphology; is a ectopic neuron

Genes whose perturbation gives this phenotype (8):
- Ctnna2 (catenin alpha 2): Ctnna2<cdf>/Ctnna2<cdf> PMID:11835672
- Hld (hippocampal lamination defect): Hld/Hld PMID:4044940
- Fyn (Fyn proto-oncogene, Src family tyrosine kinase): Fyn<tm1Sor>/Fyn<tm1Sor> PMID:9114065
- Kcnj6 (potassium inwardly-rectifying channel, subfamily J, member 6): Kcnj6<wv>/Kcnj6<wv> PMID:8574680
- Lyst (lysosomal trafficking regulator): Lyst<bg>/Lyst<bg> PMID:1523694
- Ywhaz (tyrosine 3-monooxygenase/tryptophan 5-monooxygenase activation protein, zeta polypeptide): Ywhaz<Gt(OST432062)Lex>/Ywhaz<Gt(OST432062)Lex> PMID:22124272
- Pik3r4 (phosphoinositide-3-kinase regulatory subunit 4): Pik3r4<mbe>/Pik3r4<mbe> PMID:29311744
- Apc2 (APC regulator of WNT signaling pathway 2): Apc2<tm1Mno>/Apc2<tm1Mno> PMID:22573669
